Thyroid Neoplasms
Homo sapiens, Rat Genome Database disease ontology annotations

Tumors or cancer of the THYROID GLAND.

Identifier: DOID:9004547
Synonyms: neoplasm of the thyroid gland; neoplasm of thyroid gland; thyroid gland neoplasm; thyroid neoplasm; THYROID TUMOR
Parent terms: is a thyroid gland disease; is a Head and Neck Neoplasms; is a Endocrine Gland Neoplasms
Child terms with annotated genes: thyroid cancer (8577); Thyroid Nodule (5)
Further genes annotated only to more specific terms: 8539
Evidence codes: EXP inferred from experiment; IAGP association of genotype and phenotype; IDA direct assay; IEA electronic annotation; IEP expression pattern; IMP mutant phenotype; ISO sequence orthology

Genes annotated directly (63):
- ABCA12 (ATP binding cassette subfamily A member 12): EXP from CTD PMID:35837087
- ABCA8 (ATP binding cassette subfamily A member 8): EXP from CTD PMID:35837087
- ABCB6 (ATP binding cassette subfamily B member 6 (LAN blood group)): EXP from CTD PMID:35837087
- ABCB8 (ATP binding cassette subfamily B member 8): EXP from CTD PMID:35837087
- ABCC10 (ATP binding cassette subfamily C member 10): EXP from CTD PMID:35837087
- AKT2 (AKT serine/threonine kinase 2): ISO PMID:21743498
- BRAF (B-Raf proto-oncogene, serine/threonine kinase): EXP from CTD PMID:16940797 | treatment, IMP PMID:21355020
- BRD4 (bromodomain containing 4): EXP from CTD PMID:26707881
- CCL2 (C-C motif chemokine ligand 2): EXP from CTD PMID:26037280
- CCND1 (cyclin D1): EXP from CTD PMID:23811263
- CDK1 (cyclin dependent kinase 1): ISO PMID:19298605
- CDKN1A (cyclin dependent kinase inhibitor 1A): ISO PMID:23890812
- CHI3L1 (chitinase 3 like 1): IEP PMID:11752453
- CP (ceruloplasmin): ISO PMID:19298605
- CSF2 (colony stimulating factor 2): EXP from CTD PMID:26037280
- CTNNB1 (catenin beta 1): EXP from CTD PMID:35066776
- CXCL10 (C-X-C motif chemokine ligand 10): EXP from CTD PMID:26037280
- CXCL8 (C-X-C motif chemokine ligand 8): EXP from CTD PMID:26037280
- ENPP2 (ectonucleotide pyrophosphatase/phosphodiesterase 2): EXP from CTD PMID:26037280
- EPO (erythropoietin): EXP from CTD PMID:16699298
- EPOR (erythropoietin receptor): EXP from CTD PMID:16699298
- GOLGA5 (golgin A5): IAGP PMID:9443391
- HABP2 (hyaluronan binding protein 2): ISO PMID:22715430
- HIF1A (hypoxia inducible factor 1 subunit alpha): EXP from CTD PMID:19808899
- HNF1B (HNF1 homeobox B): EXP from CTD PMID:39887605
- HPGD (15-hydroxyprostaglandin dehydrogenase): EXP from CTD PMID:11352223
- HRAS (HRas proto-oncogene, GTPase): EXP from CTD PMID:3078959
- IFNA2 (interferon alpha 2): EXP from CTD PMID:17909728
- IL12B (interleukin 12B): ISO PMID:10848872
- IL1B (interleukin 1 beta): EXP from CTD PMID:26037280
- IL6 (interleukin 6): EXP from CTD PMID:26037280
- KLF5 (KLF transcription factor 5): EXP from CTD PMID:32173973
- KRAS (KRas proto-oncogene, GTPase): EXP from CTD PMID:3078959
- LAMA2 (laminin subunit alpha 2): ISO PMID:10335943
- MAP2K3 (mitogen-activated protein kinase kinase 3): IEP PMID:24233520
- MAPK1 (mitogen-activated protein kinase 1): EXP from CTD PMID:34323000
- MINPP1 (multiple inositol-polyphosphate phosphatase 1): IAGP PMID:11297621
- MIR497 (microRNA 497): EXP from CTD PMID:35066776
- MSH6 (mutS homolog 6): EXP from CTD PMID:29616133
- NCOA4 (nuclear receptor coactivator 4): EXP from CTD PMID:23811263
- PAK1 (p21 (RAC1) activated kinase 1): EXP from CTD PMID:35066776
- PDGFA (platelet derived growth factor subunit A): EXP from CTD PMID:26037280
- PPARG (peroxisome proliferator activated receptor gamma): EXP from CTD PMID:15785241
- PRDM2 (PR/SET domain 2): EXP from CTD PMID:17103461
- PTEN (phosphatase and tensin homolog): IAGP PMID:10793080 | severity, IEP PMID:12203792
- PTGES2 (prostaglandin E synthase 2): EXP from CTD PMID:22387750
- PTGS2 (prostaglandin-endoperoxide synthase 2): EXP from CTD PMID:22387750
- RAP1GAP (RAP1 GTPase activating protein): EXP from CTD PMID:22614916; IEP PMID:17646383
- RAPGEF3 (Rap guanine nucleotide exchange factor 3): IEP PMID:25372777
- RET (ret proto-oncogene): EXP from CTD PMID:16940797
- RXRA (retinoid X receptor alpha): EXP from CTD PMID:23811263
- SLC5A5 (solute carrier family 5 member 5): EXP from CTD PMID:16954431
- SOD2 (superoxide dismutase 2): IDA PMID:15887859
- SPP1 (secreted phosphoprotein 1): IDA PMID:15998773
- TCF7L1 (transcription factor 7 like 1): EXP from CTD PMID:23811263
- TERC (telomerase RNA component): IEP PMID:14654933
- TERT (telomerase reverse transcriptase): EXP from CTD PMID:25383969; IDA PMID:12915632; IEP PMID:14654933
- TNF (tumor necrosis factor): EXP from CTD PMID:26037280
- TP53 (tumor protein p53): EXP from CTD PMID:16940797; IEA from GAD PMID:15118671
- TPM3 (tropomyosin 3): EXP from CTD PMID:23811263
- TPR (translocated promoter region, nuclear basket protein): EXP from CTD PMID:23811263
- TSHR (thyroid stimulating hormone receptor): EXP from CTD PMID:8413627
- ZFR (zinc finger RNA binding protein): EXP from CTD PMID:34323000
